Organism: Homo sapiens
Source: Enrichr library Virus-Host PPI P-HIPSTer 2020
Set type: human proteins that interact, or are predicted to interact, with a virus or viral protein
Resource: http://phipster.org/

Genes (13):
BRCA1 GRB2 SRC STAT1 TAP2 TK1 VCP YWHAB YWHAE YWHAG YWHAH YWHAQ YWHAZ

Set: Norovirus Hu/Norwalk/20066/2009/VNM NTPase (gene: POL)
